Organism: Homo sapiens
Source: DIANA-TarBase v9

Targets supported by HITS-CLIP (1005):
AARS1, ABCB10, ABHD12, ABI1, ACER2, ACLY, ACSL3, ACTB, ACTN4, ACTR10, ACTR8, ADAR, ADGRV1, ADK, ADM2, ADNP, ADPGK, AFF4, AFG3L2, AGAP1, AGO2, AHCTF1, AKAP10, AKAP13, AKAP9,
AKIRIN1, ALG13, ALG2, ALG8, ALKBH5, ALMS1, AMMECR1L, AMZ2, ANGEL1, ANKIB1, ANKRD17, ANKRD40, ANKRD50, ANKRD52, AP1G1, AP1G2, AP3D1, AP5B1, ARF6, ARFGEF2, ARHGAP32, ARHGAP39, ARHGEF12, ARHGEF17, ARHGEF26,
ARID2, ARMC8, ARMCX5, ARPC1A, ARSB, ASAP3, ASCC2, ASF1B, ASH1L, ASXL2, ATL2, ATN1, ATP2A2, ATP2B4, ATP2C1, ATP5F1B, ATP5F1E, ATP5PB, ATP6AP2, ATP6V0C, ATP9A, ATRIP, ATXN1L, ATXN7, AUP1,
B3GNT2, B4GALNT3, B4GALT1, BAHD1, BAZ1B, BAZ2A, BBX, BCDIN3D, BCL2L2, BCL2L2-PABPN1, BCL7B, BCL9L, BCOR, BCR, BHLHE40, BICD1, BICRA, BIRC6, BLTP1, BLTP2, BPTF, BRCA1, BRD2, BRD3, BRIP1,
BTBD7, BUB1B, BUB3, C17orf58, C17orf75, C2orf68, C6orf120, C6orf132, C6orf136, C6orf62, CAD, CALM1, CALM3, CALU, CAMKK2, CAMSAP2, CAND1, CAP1, CAPN15, CAPNS1, CAPRIN1, CARM1, CARMIL2, CASK, CASKIN2,
CASTOR1, CBFA2T2, CBX2, CCAR2, CCDC47, CCNA2, CCND1, CCNG1, CCNI, CCNQ, CCNT1, CD24, CD44, CDC25B, CDC42, CDCA2, CDK13, CDK9, CDV3, CEBPB, CELF1, CELSR2, CENPI, CENPK, CERT1,
CFAP97, CHERP, CHMP1A, CHMP1B, CHRM4, CHRNA10, CHTOP, CKAP5, CLASP1, CLTC, CLU, CLUH, CMIP, CMTM4, CMTR2, CNDP2, CNOT1, CNOT2, CNOT6L, COP1, COPA, COX15, COX16, COX6C, CRTC2,
CRYGS, CSDE1, CSE1L, CSGALNACT2, CSK, CSNK1A1, CSNK1G3, CSNK2A1, CSNK2A2, CSRNP2, CTCF, CTDSP2, CTDSPL2, CTNNB1, CTSL, CUL5, DBI, DBNDD1, DCAF5, DCLRE1B, DDHD1, DDR1, DDX20, DDX21, DDX39A,
DDX5, DDX6, DELE1, DENND4B, DENND4C, DHX40, DICER1, DIP2C, DLD, DLG5, DLGAP4, DMWD, DMXL1, DNAJA2, DNAJB9, DNAJC13, DNAJC5, DNAJC7, DNTTIP2, DPP9, DROSHA, DSP, DTNA, DTWD1, DUSP3,
DYNC1LI2, DYNLL2, DYRK1A, E2F4, E2F7, E2F8, ECT2, EDC3, EEIG1, EFNA3, EGR1, EHMT1, EIF2B2, EIF3A, EIF3H, EIF3L, EIF4A1, EIF4ENIF1, EIF4G1, EIF4G2, EIF5A, ELAPOR2, ELK3, ELOA, ELP1,
EME2, EML4, EMP2, EMSY, ENSG00000213204, ENSG00000248751, ENSG00000260272, ENSG00000262660, ENSG00000264058, ENSG00000267618, ENSG00000269403, ENSG00000272772, ENSG00000273154, ENSG00000273167, ENSG00000282034, ENSG00000284292, ENSG00000284946, ENSG00000285932, ENSG00000286192, ENSG00000288698, ENSG00000289694, ENSG00000290315, EPC1, EPN1, EPRS1,
ERBB2, ERBB3, ERC1, ERLIN2, ERP29, ESR1, ESRP2, ESYT1, ETF1, ETFB, ETFDH, ETS2, EVL, EXOSC9, EXTL3, EZR, FADD, FAM110A, FAM111B, FAM149B1, FAM32A, FAM91A1, FANCA, FAR1, FASN,
FAT1, FBL, FBXL18, FBXO28, FBXO38, FBXW11, FCHO1, FDFT1, FEN1, FIGNL1, FKBP15, FKBP5, FLNA, FOSL2, FOXA1, FOXJ2, FOXN2, FOXO1, FSCN1, FTL, FUNDC1, FUT8, G2E3, G3BP1, G3BP2,
G6PD, GABPB2, GALNT12, GALNT18, GAN, GAPDH, GARS1, GATA3, GATAD2A, GBA2, GCN1, GIGYF2, GIT1, GLYR1, GMNN, GMPPA, GNA12, GNA13, GNAI2, GNAS, GNL2, GNPNAT1, GOLGA4, GPBP1L1, GPS1,
GPX2, GREB1, GRINA, GRK3, GRSF1, GSK3A, GSPT1, GSS, GTF2IRD1, GTF3C2, GTF3C3, GTF3C5, H1-3, H2AC21, HARS2, HDLBP, HEATR5A, HELLS, HELZ, HGH1, HIC2, HIF1A, HIPK1, HIVEP2, HMBS,
HMCN1, HMGB2, HMGCS2, HNRNPA3, HNRNPM, HNRNPUL1, HOXA1, HPCAL1, HSD17B10, HSDL1, HSP90AB1, HSPA8, HSPA9, HSPB1, HSPE1-MOB4, HTT, HUWE1, HYOU1, IARS1, IARS2, IFRD2, IFT22, IGF1R, IGFBP4, ILF2,
INO80B-WBP1, INTS1, INTS2, INTS3, INTS5, IQGAP1, IQSEC1, IRF3, IRS1, IRS2, ITGB5, ITPK1, JADE1, JADE2, JAK1, KANSL1, KANSL3, KARS1, KBTBD2, KCTD15, KDM2A, KDM3B, KDM4B, KDM5B, KDM6B,
KIF1C, KIF20A, KIF22, KIF5B, KITLG, KLC2, KLHL15, KLHL9, KLLN, KMT2A, KMT2B, KMT2C, KMT2D, KPNA6, KPNB1, KRT19, LANCL1, LAPTM4A, LATS1, LATS2, LBHD1, LIMK2, LMF2, LNPK, LPCAT1,
LPP, LRATD2, LRCH3, LRCH4, LRRC58, LSR, LTAP1, LUZP1, MADD, MAN1A2, MAP3K3, MAP3K9, MAPK1, MAPK1IP1L, MAPKAP1, MARCKSL1, MARK2, MAT2A, MAZ, MBD6, MCAT, MCM4, MCM7, MCMBP, MDC1,
MDM4, MDN1, MED12L, MED24, MFF, MFSD6, MGA, MICAL3, MIDEAS, MIEF1, MIGA1, MINDY1, MINDY2, MINK1, MLEC, MLH3, MLLT3, MLLT6, MOB4, MOCS3, MON1B, MOSPD3, MOV10, MPDU1, MREG,
MRGBP, MRPL42, MRPL57, MRPS12, MRPS2, MSANTD2, MSH2, MSI1, MSI2, MSL1, MSX2, MT-ND4, MTG2, MTHFD1, MTMR12, MTMR4, MTREX, MTSS1, MTUS1, MUC5B, MYB, MYBBP1A, MYBL2, MYC, MYO19,
NAP1L1, NARS2, NCOA1, NCOA3, NCOA4, NDFIP1, NDUFB9, NEDD9, NEIL2, NF2, NFAT5, NFATC2IP, NFE2L2, NFKB1, NFYC, NHERF1, NHSL3, NIN, NIPBL, NLN, NOLC1, NOMO2, NOP14, NOP9, NOTCH2,
NPM1, NQO2, NR3C1, NR6A1, NRAS, NRBP1, NRL, NSD1, NUBP1, NUCKS1, NUMA1, NUP153, NUP188, NUP210, OAS3, OBSL1, ODF2, OGDH, OGDHL, OGFR, ORMDL3, OS9, OSBPL10, OSBPL6, OSER1,
OSGIN2, OTUD1, PABPC1, PABPC4, PABPN1, PAPOLA, PAPSS1, PATJ, PAX2, PCBP1, PCBP2, PCDHGB2, PCDHGB5, PDE7A, PDZD11, PEA15, PELI3, PERP, PGAP6, PGBD5, PHAF1, PHF1, PHF12, PHF13, PHF8,
PHLPP2, PIM2, PIP4K2B, PJA1, PKP1, PKP4, PLCG1, PLPPR2, PLXNB2, PNISR, PNPO, POGK, POGZ, POLD1, POLR1C, POLR3D, PPM1D, PPM1E, PPM1F, PPOX, PPP1R10, PPP1R12C, PPP1R15B, PPP1R3B, PPP2R2D,
PPP2R5D, PPP2R5E, PPP3CB, PPP6C, PRAG1, PRC1, PRDX2, PRDX5, PRICKLE2, PRIM1, PRKAG2, PRKDC, PRLR, PRMT9, PRPF19, PRPF4, PRPF8, PRR12, PRRC2A, PRRC2B, PRRC2C, PSMB4, PSMC4, PSMC5, PSMD11,
PSMD2, PSME4, PSRC1, PTBP1, PTCD3, PTER, PTGES3, PTPN1, PTPN13, PTPN4, PTPRF, PTPRK, PTPRU, PUM1, PUM2, PXMP4, R3HDM1, RAB11FIP1, RAB8A, RAB8B, RABGAP1, RACGAP1, RAD21, RAD54L2, RAE1,
RANBP6, RAP2C, RARG, RASAL1, RBBP4, RBM12B, RBM25, RBM39, RCC1, RCC2, RELA, RETREG2, RETREG3, REV3L, RFC5, RFFL, RFWD3, RFX7, RGL2, RHOB, RHOBTB3, RHOF, RHOT1, RHPN2, RIC1,
RIC8B, RMI1, RNF11, RNF114, RNF13, RNF145, RNF166, RNF167, RNF169, RNF2, RNF20, RNF213, RNF216, RNF34, RNF40, RNF41, ROCK2, RPAP2, RPL13, RPL8, RPLP0, RPN1, RPP40, RPRD2, RPS2,
RPS23, RPS3, RPS6KB1, RRP1B, RRP36, RSBN1L, RSF1, RSPRY1, RTF1, RTL6, RWDD2B, RXRB, S100A6, SAE1, SALL4, SAMD4B, SANBR, SARS1, SBNO1, SCAMP3, SCD, SCRN1, SDC1, SEC24B, SEC63,
SECISBP2L, SELENOH, SENP1, SENP3-EIF4A1, SEPTIN11, SERF2, SERINC3, SERTAD3, SET, SETD1A, SETD1B, SETD2, SETD5, SETDB1, SETDB2, SETX, SF3A1, SF3B2, SF3B3, SF3B4, SF3B5, SFT2D2, SHKBP1, SHOC2, SIN3B,
SINHCAF, SIPA1L1, SIPA1L3, SKP1, SLBP, SLC24A1, SLC25A10, SLC25A25, SLC25A44, SLC29A2, SLC30A9, SLC35E1, SLC36A1, SLC38A2, SLC44A1, SLC44A2, SLC50A1, SLC52A2, SLC67A2, SLC9A1, SLF1, SLMAP, SLTM, SLX4, SMAD1,
SMAD7, SMARCD2, SMARCE1, SMG1, SMPD4, SNAPC4, SNRNP200, SNX12, SNX18, SOCS7, SOX12, SP1, SPAG1, SPAG9, SPATA13, SPATA17, SPCS3, SPDEF, SPECC1, SPECC1L, SPECC1L-ADORA2A, SPEN, SPG11, SPINT1, SPIRE1,
SPTBN1, SPTSSB, SRCAP, SRP54, SRPK1, SRPK2, SRRM1, SRRM2, SRRT, ST6GALNAC2, STAG3, STC2, STIL, STIP1, STK3, STON2, STRN4, STX1A, SUGP2, SULF2, SUPT16H, SUPT7L, SUSD6, SYNJ2BP-COX16, TADA1,
TAF1C, TAF4, TAGLN2, TANC2, TAOK1, TARS2, TBC1D25, TBC1D9, TBC1D9B, TBCK, TBX2, TCF25, TECPR1, TENT2, TET3, TEX14, TEX2, TGFBR1, TGIF1, TGIF2, TGOLN2, THBS1, THRAP3, THTPA, TK1,
TLN1, TM2D1, TM9SF2, TM9SF4, TMEM120A, TMEM150C, TMEM214, TMEM237, TMEM248, TMEM33, TNPO2, TNRC18, TNS3, TOGARAM1, TOMM20, TOP1, TPD52L1, TPP1, TRAF4, TRAPPC6A, TRIM71, TRIO, TRIP6, TRIR, TROAP,
TSC22D2, TSG101, TSKU, TSLIG3B, TSR2, TTC28, TTC3, TTC7B, TTI1, TUBA1B, TUBGCP5, TUG1, TXNIP, U2SURP, UBA52, UBAP1, UBE2K, UBE2N, UBE2Q2, UBE3A, UBN1, UBQLN2, UBQLN4, UBR4, UBR5,
UBXN1, UGDH, UGGT1, ULK1, UNC119, UNK, UQCRB, USP13, USP14, USP34, USP37, USP5, USPL1, UTP15, VDAC1, VEPH1, VEZT, VPS13C, VPS35, WASF2, WBP1, WBP11, WDR26, WDTC1, WEE1,
WIZ, WSB1, WWP2, XBP1, XPO1, XPO4, XPO7, XPOT, XPR1, XRCC1, XRCC5, YEATS2, YIPF5, YME1L1, YWHAB, ZBED6, ZBTB22, ZBTB33, ZBTB4, ZBTB7A, ZC3H11A, ZC3H14, ZCCHC8, ZDHHC6, ZER1,
ZFAND5, ZFC3H1, ZFHX3, ZFP36, ZFX, ZGPAT, ZHX3, ZKSCAN1, ZMAT2, ZMIZ1, ZMYND8, ZNF106, ZNF18, ZNF274, ZNF276, ZNF43, ZNF562, ZNF587, ZNF592, ZNF609, ZNF623, ZNF703, ZNF710, ZNF768, ZNF805,
ZNF839, ZNFX1, ZNHIT6, ZRANB1, ZZEF1

microRNA: hsa-miR-1266-5p
